Organism: Aspergillus nidulans FGSC A4
Source: Gene Ontology annotations
Aspect: biological process
Evidence codes: IBA biological aspect of ancestor; IEA electronic annotation

Genes annotated directly (2):
- ANIA_03098 (AAA family ATPase SEC18): involved in, IEA
- sec17 (alpha-soluble NSF attachment protein SEC17): involved in, IBA

GO term: SNARE complex disassembly
The disaggregation of the SNARE protein complex into its constituent components. The SNARE complex is a protein complex involved in membrane fusion; a stable ternary complex consisting of a four-helix bundle, usually formed from one R-SNARE and three Q-SNAREs with an ionic layer sandwiched between hydrophobic layers.
Identifier: GO:0035494
Parent terms: is a protein-containing complex disassembly; part of vesicle-mediated transport
